Set: TCF19
Species: Homo sapiens
Database: Harmonizome dataset Pathway Commons Protein-Protein Interactions
Description: transcription factor 19. This gene encodes a protein that belongs to the Plant Homeo Domain finger family of transcription factors. The encoded protein is thought to function during the G1/S transition in the cell cycle. Alternate splicing results in multiple transcript variants. [provided by RefSeq, Sep 2013] (NCBI Entrez Gene Database, 6941)
Link: http://www.ncbi.nlm.nih.gov/gene/6941
Set type: interacting protein
Association: protein-protein associations from low-throughput or high-throughput protein-protein interaction data
Measurement: association by data aggregation

Genes (11):
TAF1, E2F1, HNF4A, LZTR1, UBE3A, MAX, APP, NRF1, GOLGA2, NGFR, MYC
